# Schizophrenia

Organism: Homo sapiens
Source: Harmonizome dataset dbGAP Gene-Trait Associations
Set type: trait
Association: gene-trait associations curated from genetic association studies
Measurement: genetic association by data aggregation from genome-wide association and other genetic association studies

A major psychotic disorder characterized by abnormalities in the perception or expression of reality. It affects the cognitive and psychomotor functions. Common clinical signs and symptoms include delusions, hallucinations, disorganized thinking, and retreat from reality.. A severe emotional disorder of psychotic depth characteristically marked by a retreat from reality with delusion formation, HALLUCINATIONS, emotional disharmony, and regressive behavior. (Experimental Factor Ontology, EFO_0000692)

Genes (82):
TRIM26, NKAPL, TSPAN18, LSM1, NOTCH4, TCF4, MPC2, CNNM2, CSMD1, NT5C2, SDCCAG8, ITIH4, PIK3C2A, NFKB1, ZNF804A, RELN, CCDC60, STT3A, DIPK1A, PLAA, CALN1, PTPRG, CACNA1C, AGBL1, MAD1L1,
ACSM1, RUNDC3B, RERE, PLCB2, MSRA, RNLS, TRAF3, ANK3, ERBB4, TNIK, SHISA9, AGAP1, RPL5, CBX2, PRORP, NALCN, PPP1R36, SMARCAD1, LRP8, OPCML, CDH13, SLC35A5, NRG1, TC2N, EDIL3,
KMT2C, ANKRD11, CAPN14, DDX31, BTLA, PGPEP1, MKLN1, SPTBN1, GTF3C4, KDM4C, HS3ST3A1, ELP3, VPS13C, CYP7B1, KYNU, NREP, NOS1AP, HPGDS, ARSG, CERCAM, CCDC13, MACROD2, BTAF1, PSTPIP2, WWOX,
ANO3, NRCAM, PRMT7, EMC2, CCSER1, FHIT, NINJ2
